Organism: Homo sapiens
Source: Harmonizome dataset GO Biological Process Annotations 2015
Set type: biological process

Genes (50):
- ADORA2B (adenosine A2b receptor)
- ARHGEF6 (Rac/Cdc42 guanine nucleotide exchange factor 6)
- CDC42EP5 (CDC42 effector protein 5)
- CRKL (CRK like proto-oncogene, adaptor protein)
- DUSP10 (dual specificity phosphatase 10)
- DUSP19 (dual specificity phosphatase 19)
- DUSP28 (dual specificity phosphatase 28)
- DUSP9 (dual specificity phosphatase 9)
- GPS1 (G protein pathway suppressor 1)
- GPS2 (G protein pathway suppressor 2)
- IKBKG (inhibitor of nuclear factor kappa B kinase regulatory subunit gamma)
- IRAK1 (interleukin 1 receptor associated kinase 1)
- IRAK2 (interleukin 1 receptor associated kinase 2)
- IRAK4 (interleukin 1 receptor associated kinase 4)
- MAP2K4 (mitogen-activated protein kinase kinase 4)
- MAP2K7 (mitogen-activated protein kinase kinase 7)
- MAP3K10 (mitogen-activated protein kinase kinase kinase 10)
- MAP3K11 (mitogen-activated protein kinase kinase kinase 11)
- MAP3K12 (mitogen-activated protein kinase kinase kinase 12)
- MAP3K13 (mitogen-activated protein kinase kinase kinase 13)
- MAP3K5 (mitogen-activated protein kinase kinase kinase 5)
- MAP3K7 (mitogen-activated protein kinase kinase kinase 7)
- MAP4K2 (mitogen-activated protein kinase kinase kinase kinase 2)
- MAP4K3 (mitogen-activated protein kinase kinase kinase kinase 3)
- MAPK10 (mitogen-activated protein kinase 10)
- MAPK8 (mitogen-activated protein kinase 8)
- MAPK8IP2 (mitogen-activated protein kinase 8 interacting protein 2)
- MAPK9 (mitogen-activated protein kinase 9)
- MINK1 (misshapen like kinase 1)
- NOD1 (nucleotide binding oligomerization domain containing 1)
- NOD2 (nucleotide binding oligomerization domain containing 2)
- NPHS1 (NPHS1 adhesion molecule, nephrin)
- PTGER4 (prostaglandin E receptor 4)
- RB1CC1 (RB1 inducible coiled-coil 1)
- RIPK2 (receptor interacting serine/threonine kinase 2)
- ROR2 (ROR family WNT receptor 2)
- RPS27A (ribosomal protein S27a)
- SH2D3A (SH2 domain containing 3A)
- SH2D3C (SH2 domain containing 3C)
- STRADB (STE20 related adaptor beta)
- TAB1 (TGF-beta activated kinase 1 (MAP3K7) binding protein 1)
- TAB2 (TGF-beta activated kinase 1 (MAP3K7) binding protein 2)
- TAB3 (TGF-beta activated kinase 1 (MAP3K7) binding protein 3)
- TNF (tumor necrosis factor)
- TNFRSF19 (TNF receptor superfamily member 19)
- TRAF6 (TNF receptor associated factor 6)
- TRIB1 (tribbles pseudokinase 1)
- UBA52 (ubiquitin A-52 residue ribosomal protein fusion product 1)
- UBB (ubiquitin B)
- UBC (ubiquitin C)

Set: jnk cascade
An intracellular protein kinase cascade containing at least a JNK (a MAPK), a JNKK (a MAPKK) and a JUN3K (a MAP3K). The cascade can also contain two additional tiers: the upstream MAP4K and the downstream MAP Kinase-activated kinase (MAPKAPK). The kinases in each tier phosphorylate and activate the kinases in the downstream tier to transmit a signal within a cell. (Gene Ontology, GO_0007254)
Link: http://amigo.geneontology.org/amigo/term/GO:0007254
